ECI1 (Homo sapiens): relations recorded in curated interaction databases

ECI1 interacts with ABAT (BioGRID) [PMID 31536960]; ACE2 (BioGRID) [PMID 36057605]; ACOX1 (BioGRID) [PMID 22939629]; ACP6 (BioGRID) [PMID 31536960]; ACTB (BioGRID) [PMID 31536960]; AGA (BioGRID) [PMID 31536960]; AGR2 (BioGRID) [PMID 30575818]; ANXA5 (BioGRID) [PMID 31536960]; APP (BioGRID) [PMID 21832049]; CDK7 (BioGRID) [PMID 36042349]; CHID1 (BioGRID) [PMID 31536960]; CLPP (BioGRID) [PMID 32628020]; CLUAP1 (BioGRID) [PMID 29615496]; CS (BioGRID) [PMID 31536960]; CUTA (BioGRID) [PMID 31536960]; DLD (BioGRID) [PMID 31536960]; DUSP10 (BioGRID) [PMID 28675297]; E2F4 (BioGRID) [PMID 35253629]; ECHS1 (BioGRID) [PMID 31536960]; FABP5 (BioGRID) [PMID 26344197]; FASTKD3 (IntAct) [PMID 20869947]; FBXL19 (IntAct/BioGRID) [PMID 24981860]; GSR (BioGRID) [PMID 31536960]; HIBCH (BioGRID) [PMID 26344197]; HMGCS1 (BioGRID) [PMID 31536960].
ECI1 interacts with HSCB (IntAct/BioGRID) [PMID 28380382]; HSPA8 (BioGRID) [PMID 32687490]; HSPD1 (IntAct/BioGRID) [PMID 29568061]; HTRA2 (BioGRID) [PMID 31536960]; LMTK3 (IntAct/BioGRID) [PMID 35384245]; LRRK2 (IntAct) [PMID 31046837]; MAPKAP1 (IntAct/BioGRID) [PMID 21988832]; MDH1 (BioGRID) [PMID 31536960]; MRPL58 (IntAct/BioGRID) [PMID 20186120]; NFU1 (BioGRID) [PMID 31536960]; OAT (BioGRID) [PMID 31536960]; PGD (BioGRID) [PMID 31536960]; PLEKHA4 (BioGRID) [PMID 31091453]; POT1 (IntAct/BioGRID) [PMID 21988832]; PPIL3 (BioGRID) [PMID 35831314]; PRDX6 (BioGRID) [PMID 26344197]; RAB9A (IntAct/BioGRID) [PMID 29568061]; REXO2 (BioGRID) [PMID 31536960]; SOD2 (BioGRID) [PMID 31536960]; STRAP (BioGRID) [PMID 31536960]; TAGLN2 (BioGRID) [PMID 26344197]; TF (BioGRID) [PMID 31536960]; TGOLN2 (BioGRID) [PMID 35696571]; TNIP2 (BioGRID) [PMID 27609421]; TRIM25 (BioGRID) [PMID 29117863].
ECI1 interacts with TRIM67 (BioGRID) [PMID 36215168]; TYK2 (BioGRID) [PMID 31536960]; UGP2 (BioGRID) [PMID 35831314]; ZRANB1 (BioGRID) [PMID 35944360].